Relations of Homo sapiens MATN1 in curated interaction databases, through Pathway Commons

MATN1 interacts with COL2A1 (HPRD) [PMID 10196235]; COL9A1 (IntAct) [PMID 20729554]; GHITM (BioGRID) [PMID 33961781]; H2BC14 (IntAct/BioGRID) [PMID 30021884]; ITGA1 (BioGRID/HPRD) [PMID 10196235]; MATN2 (BioGRID/HPRD) [PMID 11896063]; MATN3 (BioGRID/HPRD) [PMID 11896063]; MATN4 (IntAct/BioGRID/HPRD) [PMID 11896063, 28514442, 33961781]; POR (BioGRID) [PMID 33961781]; STIM1 (BioGRID) [PMID 33961781].
MATN1 is in a complex with MATN3 (IntAct) [PMID 9651330, 10367731, 10660556, 14681455, 15075323, 29310791].